# Granulomatous Disease

Organism: Homo sapiens
Source: Harmonizome dataset DisGeNET Gene-Disease Associations
Set type: disease
Association: gene-disease associations curated from genetic association studies
Measurement: genetic association by data aggregation from genome-wide association and other genetic association studies

Genes (47):
ADA, CSF2, NCF4, PNN, CYBB, IKBKG, PLB1, DUOX1, ROS1, ABCB1, TGFBI, ATP2B3, NCF1, SMG7, G6PD, DUOX2, NOX1, HBG2, IL4, BAX, PARP9, NOX3, NCF2, CAT, SLC35A2,
PMM2, CD34, MPO, NGFR, SLC27A5, PLN, SRY, DECR1, IL1B, ATN1, TBC1D9, CYBA, CEL, IFNG, NOX4, TNFSF13B, VEGFA, CXCL8, DMD, IL1A, XK, MT-CYB

Link: https://www.disgenet.org/browser/0/1/0/C1844376
